Organism: Homo sapiens
Source: Probes & Drugs

Targets (4):
- CHRNA1 (cholinergic receptor nicotinic alpha 1 subunit): cellular pActivity 4.6
- CHRND (cholinergic receptor nicotinic delta subunit): cellular pActivity 4.6
- CHRNB1 (cholinergic receptor nicotinic beta 1 subunit): cellular pActivity 4.6
- CHRNG (cholinergic receptor nicotinic gamma subunit): cellular pActivity 4.6

Compound: AZIETOMIDATE
